synaptic vesicle priming
Mus musculus, Gene Ontology annotations

A process that converts synaptic vesicles to a state of competence for calcium triggered fusion with the active zone membrane by bringing the two membranes into very close proximity. Priming typically (but not always) occurs after docking (Jahn and Fasshauer, 2012). Primed vesicles are also capable of spontaneously fusing with the active zone membrane.

Identifier: GO:0016082
Parent terms: is a protein-containing complex assembly; is a exocytic process; part of synaptic vesicle exocytosis
Aspect: biological process
Evidence codes: IBA biological aspect of ancestor; IDA direct assay; IEA electronic annotation; IGI genetic interaction; IMP mutant phenotype; ISO sequence orthology; NAS non-traceable author statement

Genes annotated directly (18):
- Cadps (Ca2+-dependent secretion activator): acts upstream of or within, IGI with Cadps2 (occurs in CNS neuron (sensu Vertebrata); occurs in hippocampus) PMID:21040848 | involved in, IDA (occurs in glutamatergic synapse; occurs in hippocampal formation) PMID:18022372; IMP (occurs in glutamatergic synapse; occurs in hippocampal formation) PMID:18022372
- Cadps2 (Ca2+-dependent activator protein for secretion 2): acts upstream of or within, IGI with Cadps (occurs in CNS neuron (sensu Vertebrata); occurs in hippocampus) PMID:21040848 | involved in, IDA (occurs in glutamatergic synapse; occurs in hippocampal formation) PMID:25437547; IMP (occurs in glutamatergic synapse; occurs in hippocampal formation) PMID:25437547
- Efr3a (EFR3 homolog A): involved in, IDA (occurs in glutamatergic synapse; occurs in hippocampal formation) PMID:30867420; IMP (occurs in glutamatergic synapse; occurs in hippocampal formation) PMID:30867420
- Erc1 (ELKS/RAB6-interacting/CAST family member 1): involved in, IDA (occurs in glutamatergic synapse; occurs in hippocampal formation) PMID:27253063; IMP (occurs in glutamatergic synapse; occurs in hippocampal formation) PMID:27253063
- Erc2 (ELKS/RAB6-interacting/CAST family member 2): involved in, IDA (occurs in GABA-ergic synapse; occurs in hippocampal formation) PMID:19874790; IMP (occurs in GABA-ergic synapse; occurs in hippocampal formation) PMID:19874790; IDA (occurs in glutamatergic synapse; occurs in hippocampal formation) PMID:27253063; IMP (occurs in glutamatergic synapse; occurs in hippocampal formation) PMID:27253063
- Napa (N-ethylmaleimide sensitive fusion protein attachment protein alpha): involved in, IDA (occurs in glutamatergic synapse; occurs in hippocampal formation) PMID:21040848; IMP (occurs in glutamatergic synapse; occurs in hippocampal formation) PMID:21040848
- Otof (otoferlin): involved in, IMP PMID:20562868; IDA (occurs in cochlear hair cell ribbon synapse) PMID:25609709; IBA
- Rims1 (regulating synaptic membrane exocytosis 1): involved in, IDA (occurs in glutamatergic synapse; occurs in hippocampal formation) PMID:21262469; IDA (occurs in GABA-ergic synapse; occurs in hippocampal formation) PMID:21262469; IMP (occurs in glutamatergic synapse; occurs in hippocampal formation) PMID:21262469; IMP (occurs in GABA-ergic synapse; occurs in hippocampal formation) PMID:21262469; 5 more
- Rims2 (regulating synaptic membrane exocytosis 2): involved in, IDA (occurs in glutamatergic synapse; occurs in hippocampal formation) PMID:21262469; IDA (occurs in GABA-ergic synapse; occurs in hippocampal formation) PMID:21262469; IMP (occurs in glutamatergic synapse; occurs in hippocampal formation) PMID:21262469; IMP (occurs in GABA-ergic synapse; occurs in hippocampal formation) PMID:21262469; 5 more
- Rph3a (rabphilin 3A): involved in, IDA (occurs in hippocampal formation) PMID:16763567; IMP (occurs in hippocampal formation) PMID:16763567
- Snca (synuclein, alpha): involved in, IBA; ISO
- Stxbp1 (syntaxin binding protein 1): involved in, IDA (occurs in glutamatergic synapse; occurs in hippocampal formation) PMID:17110441; IMP (occurs in glutamatergic synapse; occurs in hippocampal formation) PMID:17110441
- Sv2a (synaptic vesicle glycoprotein 2a): involved in, IDA (occurs in glutamatergic synapse; occurs in neocortex) PMID:19176798; IDA (occurs in GABA-ergic synapse; occurs in neocortex) PMID:19176798; IMP (occurs in glutamatergic synapse; occurs in neocortex) PMID:19176798; IMP (occurs in GABA-ergic synapse; occurs in neocortex) PMID:19176798; 1 more
- Synj1 (synaptojanin 1): acts upstream of or within, IMP PMID:12481038
- Unc13a (unc-13 homolog A): acts upstream of or within, IGI with Unc13b (occurs in CNS neuron (sensu Vertebrata)) PMID:19558619 | involved in, IMP (occurs in hippocampal neuron) PMID:11832228; NAS (occurs in calyx of Held) PMID:23658173; IBA; ISO; 1 more
- Unc13b (unc-13 homolog B): acts upstream of or within, IMP PMID:12070347; IGI with Unc13a (occurs in CNS neuron (sensu Vertebrata)) PMID:19558619 | involved in, IMP (occurs in hippocampal neuron) PMID:11832228; IBA; ISO; IEA
- Unc13c (unc-13 homolog C): involved in, IBA; ISO
- Vamp1 (vesicle-associated membrane protein 1): involved in, IDA (occurs in glutamatergic synapse; occurs in hippocampal formation) PMID:24944211; IMP (occurs in glutamatergic synapse; occurs in hippocampal formation) PMID:24944211

Genes annotated directly: involved in, IBA (5):
Rims3, Snap23, Snap25, Snap29, Snap47
